Compound: mycophenolic acid
Species: Homo sapiens
Database: DSigDB
Evidence: ChEMBL activity

Targets (3):
- HSD17B10 (hydroxysteroid 17-beta dehydrogenase 10): Potency 25118.9 nM; Potency 12589.3 nM
- PPARG (peroxisome proliferator activated receptor gamma)
- SMN1; SMN2: Potency 398.1 nM; Potency 501.2 nM; Potency 631.0 nM
